# POU2AF1 (POU class 2 homeobox associating factor 1)

Organism: Homo sapiens
Source: ChEA3 tissue library, upper GI
Content: genes co-expressed with the factor in samples of this tissue

Co-expressed genes (300):
BORCS8, HLA-F, KCNJ6, GABRA2, SBK1, HLA-V, CD300E, AC019109.1, KCNJ5, OR7A17, NUPR1, IRAK1BP1, FBXL2, ZNF585B, CARD10, OR7E162P, P4HA2, KCNK6, TMEM176A, PIPSL, FLRT2, RNF125, PCSK7, MROH7, BTBD19,
SLC35G1, EFCAB12, SHISA9, CCDC13, AC073065.3, GAD2, PLA2G7, RNF182, MT-ATP8, GRAMD4P3, KYNU, PLCXD3, MGAT4C, MT-ND3, AC013439.4, RPH3A, SIM1, KPNA5, NAPG, SLC9A4, MCF2L2, ADGRF2P, COX6C, MTATP6P1, KMO,
RP11-467J12.4, PMP2, NDUFA2, CTC-281F24.3, ZNF233, RBMY2FP, MT-ND6, KRABD5, SNX27, MT-ATP6, LST1, NDP, ZKSCAN3, CIMAP3, SLCO1A2, PGPEP1, TBC1D8B, NME7, CACNG2, HOXB13, MT-ND2, ALOX15, OR7E94P, CCDC144A, KCNV1,
SAG, CA5A, CYSLTR1, HRG, TRIM71, MAB21L3, MT-CYB, CCT6B, NIPSNAP1, RSPH9, MT-ND1, SLC12A5, RP11-814E24.1, LRRC46, CRYBB2P1, RP4-682E18.1, SAMD12, ZNF493, ZNF347, CFAP54, MICOS10, SPA17, FASLG, CETN2, NOVA1,
KANK3, MARCKSL1P2, NDUFB5P1, CFAP97D1, ATP5F1E, TMEM212, FCRL5, CD180, WTIP, ATP5MGL, RP11-290L7.5, FBXO40, FAM120C, CSMD1, CFAP90, FAM228B, MMACHC, CSMD3, HTR3B, PPIAL4G, FSIP2, CIMIP2A, POU5F1P6, DCSTAMP, MIPOL1,
HTN1, GABARAPL2, NHLH1, TREML2, MTRFR, RP11-72M10.5, NDUFA5, LHFPL3, AK9, FBXO47, GPX6, RP11-128B16.5, RP11-59D5__B.3, DEUP1, RNFT2, CFAP69, THAP12P5, RP11-12A20.7, RP11-307L3.2, ANKRD33, GABRA1, MYH15, OPRM1, NUDT9, HBG1,
LRRC74B, YWHAQP5, UBE2V2P2, PCDHA4, ANKRD30B, RP11-388E23.4, CCDC63, AKR1B10P2, GBP4, RP11-61F5.1, MTND5P10, OR5AR1, PARP11, OR8B9P, TEX26, AL928654.7, PARP15, ORC4, TRPC7, SEC14L4, AC008850.3, NEUROG1, CYP46A1, SPATA6L, TMEM45A,
ADAMTS4, TRPM8, RPS6KA5, CTC-479C5.12, ADH4, PNLIPRP1, CTSLP2, ASTN2, XAF1, RPL12P38, MCMDC2, SUMO2, CCDC169, HINT1, DMRT1, RP5-1097F14.1, FBXO15, DNAAF4, WFDC1, UQCR11, AP1M1, CLEC2B, GPR137C, NACA4P, ALPK1,
RP11-690G19.4, KRTAP4-16, AP002962.1, SNTN, TFPI, IFT38, NOPCHAP1, ZIK1P1, TNR, ZNF471, TCAF2, CCDC170, SYT5, CYLC2, PLCXD2, FIS1, INTU, TMCO5B, PCDH15, GLRA3, UBXN11, MED15P9, SLC4A1AP, SPTLC3, FAM216B,
RP11-472B18.1, CIBAR2, RP11-219I21.1, ADAMTSL3, RP11-492I2.1, C6orf118, CACNB4, ELMOD1, ACBD7, HTN3, RBMS3, SRD5A1, KRT18P50, LECT2, UBXN10, NECAB1, TOPORSLP, RNASEK-C17orf49, RAD51D, TCTN1, CSTPP1, ANKRD45, FAM9A, HSD17B13, ADAM32,
KLRD1, METTL5, HSBP1, TEKT1, WDR31, REL, METTL21A, TUBA4B, FRK, GABPB2, CLN5, SPINK9, NREP, WDPCP, RP11-574M7.2, GNG7, RSPH1, BCL11A, NTRK3, RP5-1000K24.2, NEDD4, GDF6, TMOD2, CDH26, MORF4L1,
SULT1B1, TNIP3, EIF5AL1, EYS, SCOC, TAC4, OR7E59P, RPAP2, BTF3, RPL17-C18orf32, EID1, AGGF1P8, HLA-DQA1, FAM178B, MASP1, RP11-749H20.3, CAMK4, TNRC18P3, KCNJ15, MMS22L, TRAPPC3L, CDC27P3, TXNDC2, GDF10, ARLN
